# rno-miR-194-5p

Organism: Rattus norvegicus
Source: miRDB v6.0
Method: targets predicted by MirTarget, scored from 50 to 100; a score above 80 is most likely real

Predicted targets, score 80 to 90 (64):
Hectd2, Igsf11, Tspan7, Zfhx4, Pdhb, Slc7a5, Hspa4l, Slc35f6, Ache, Sephs1, Cenpn, Grhl2, Rai1, Cert1, Neto1, Ostm1, Epc2, Xpo4, Entpd4, Got2, Arl6ip6, Brms1l, Smurf2, Gpat4, Rabac1,
Oxtr, Nucleolin, Clrn1, Nudc, Xpnpep3, Hibadh, Sdc4, Ift56, Med4, Ptpn12, Myrf, Slc5a7, Sumo2, Exo5, Hnf1b, Elk4, Lrrc4c, Tent5a, Pitpnm2, Steap2, Setd5, F13b, Pold3, Gpx8, Gyg1,
Cul4b, Gca, Tmem109, Chd1, Tra2b, C1qtnf3, Col14a1, Pggt1b, Cln5, Nrn1, Luc7l1, Fbxo33, Prickle2, Bckdha

Predicted targets, score 90 to 100 (27):
Sgce, Smarca5, Rsbn1l, Cbll1, Fam107b, Stx1b, Socs5, Gxylt1, Cbln4, Acbd3, Arhgap21, Ptpn20, Pdlim3, Hook3, Ark2n, Lrrfip1, Trim23, Ube2ql1, Bicd2, Luc7l3, Nfat5, Cdk19, Zfp398, Lurap1l, Lingo2,
Ube2v2, Mid1ip1

Transcript models since retired from RefSeq, score 80 or more (1):
NM_001024984
